positive regulation of L-glutamine import across plasma membrane (GO:1901036)
Homo sapiens, miEAA, GO Annotations indirect mature

microRNAs (71):
hsa-miR-6756-5p, hsa-miR-4306, hsa-miR-4726-3p, hsa-miR-6766-5p, hsa-let-7b-5p, hsa-miR-6804-5p, hsa-miR-4517, hsa-miR-185-5p, hsa-miR-6880-5p, hsa-miR-5590-3p, hsa-miR-3688-3p, hsa-miR-205-5p, hsa-miR-2113, hsa-miR-335-3p, hsa-miR-320d, hsa-miR-8076, hsa-miR-4639-5p, hsa-miR-6868-3p, hsa-miR-4457, hsa-miR-125b-2-3p, hsa-miR-4317, hsa-miR-548ag, hsa-miR-889-3p, hsa-miR-3679-3p, hsa-miR-607,
hsa-miR-548m, hsa-miR-4743-3p, hsa-miR-513b-5p, hsa-miR-1293, hsa-miR-374b-5p, hsa-miR-215-3p, hsa-miR-5583-3p, hsa-miR-374a-5p, hsa-miR-136-5p, hsa-miR-329-5p, hsa-miR-6773-3p, hsa-miR-6124, hsa-miR-877-3p, hsa-miR-369-3p, hsa-miR-30a-5p, hsa-miR-5192, hsa-miR-4644, hsa-miR-340-5p, hsa-miR-142-5p, hsa-miR-570-3p, hsa-miR-6832-3p, hsa-miR-4652-3p, hsa-miR-363-5p, hsa-miR-1277-5p, hsa-miR-3671,
hsa-miR-5692b, hsa-miR-4483, hsa-miR-506-5p, hsa-miR-548ba, hsa-miR-892c-5p, hsa-miR-484, hsa-miR-548ai, hsa-miR-578, hsa-miR-4446-5p, hsa-miR-5692c, hsa-miR-6074, hsa-miR-570-5p, hsa-miR-31-3p, hsa-miR-4716-5p, hsa-miR-6745, hsa-miR-3148, hsa-miR-6748-5p, hsa-miR-16-5p, hsa-miR-218-5p, hsa-miR-6847-3p, hsa-miR-6888-3p
